Pathway: Fosinopril Metabolism Pathway
Species: Rattus norvegicus
Database: SMPDB, Enrichment Map gene sets
Identifier: SMP0000594
Note: members projected from human orthologs

Genes (1):
Ace
